Organism: Candida tropicalis MYA-3404
Source: Gene Ontology annotations
Aspect: biological process
Evidence codes: IEA electronic annotation

Genes annotated directly: acts upstream of or within, IEA (9):
PBS2, HOG1, CTRG_04272, SSK2, VPS34, CST20, RHR2, YDJ1, TPS2

Further genes annotated to more specific terms (7):
SSU81, SKN7, CMP1, OLE1, SLN1, YPD1, STE11

GO term: cellular response to osmotic stress
Any process that results in a change in state or activity of a cell (in terms of movement, secretion, enzyme production, gene expression, etc.) as a result of a stimulus indicating an increase or decrease in the concentration of solutes outside the organism or cell.
Identifier: GO:0071470
Synonyms: cellular osmotic response; cellular osmotic stress response
Parent terms: is a response to osmotic stress; is a cellular response to chemical stress; is a cellular response to abiotic stimulus
Child terms with annotated genes: osmosensory signaling pathway (3); cellular response to salt stress (2); cellular hyperosmotic response (4)
